# adenoma

Organism: Mus musculus
Source: Rat Genome Database disease ontology annotations
Further genes annotated only to more specific terms: 11138
Evidence codes: EXP inferred from experiment; IEP expression pattern; IMP mutant phenotype; ISO sequence orthology

A cell type benign neoplasm that is composed_of epithelial tissue in which tumor cells form glands or glandlike structures.

Genes annotated directly (47):
- Abcg2 (ATP binding cassette subfamily G member 2 (Junior blood group)): ISO from CTD PMID:21544799
- Aip (aryl-hydrocarbon receptor-interacting protein): ISO from CTD PMID:22975028
- Alox5 (arachidonate 5-lipoxygenase): ISO from CTD PMID:18927292
- Amacr (alpha-methylacyl-CoA racemase): ISO from CTD PMID:17684125
- Apc (APC, WNT signaling pathway regulator): ISO from CTD PMID:10383901; ISO PMID:11677205
- Atp1a1 (ATPase, Na+/K+ transporting, alpha 1 polypeptide): ISO from CTD PMID:23416519
- Atp2a3 (ATPase, Ca++ transporting, ubiquitous): ISO from CTD PMID:23913004
- Atp2b3 (ATPase, Ca++ transporting, plasma membrane 3): ISO from CTD PMID:23416519
- Bcl2 (B cell leukemia/lymphoma 2): ISO from CTD PMID:10223192
- Bcl2l1 (BCL2-like 1): ISO from CTD PMID:10426811
- Cacna1d (calcium channel, voltage-dependent, L type, alpha 1D subunit): ISO from CTD PMID:23913001
- Ctnnb1 (catenin beta 1): ISO from CTD PMID:10223192
- Cyp1b1 (cytochrome P450, family 1, subfamily b, polypeptide 1): ISO from CTD PMID:11376689
- Efemp1 (epidermal growth factor-containing fibulin-like extracellular matrix protein 1): ISO PMID:24080855
- Esr2 (estrogen receptor 2 (beta)): ISO PMID:11721176
- Gja1 (gap junction protein, alpha 1): ISO from CTD PMID:16926031
- Gjb1 (gap junction protein, beta 1): ISO from CTD PMID:16926031
- Igf1 (insulin-like growth factor 1): ISO from CTD PMID:1611713
- Ins2 (insulin II): IEP PMID:12917331
- Kcnj5 (potassium inwardly-rectifying channel, subfamily J, member 5): ISO from CTD PMID:23913001
- Klf5 (Kruppel-like transcription factor 5): IEP PMID:14726538
- Kras (Kras proto-oncogene, GTPase): ISO from CTD PMID:10545420
- Men1 (multiple endocrine neoplasia 1): IMP PMID:12917331
- Mir144 (microRNA 144): ISO from CTD PMID:25926378
- Mir345 (microRNA 345): ISO from CTD PMID:25926378
- Mir425 (microRNA 425): ISO from CTD PMID:25926378
- Mir497 (microRNA 497): ISO from CTD PMID:25926378
- Mir500 (microRNA 500): EXP from CTD PMID:25926378
- Mir5112 (microRNA 5112): EXP from CTD PMID:25926378
- Mir690 (microRNA 690): EXP from CTD PMID:25926378
- Mtrr (5-methyltetrahydrofolate-homocysteine methyltransferase reductase): ISO from CTD PMID:17389618
- Muc2 (mucin 2): ISO from CTD PMID:12468628
- Ncam1 (neural cell adhesion molecule 1): ISO PMID:15100237
- Nf1 (neurofibromin 1): ISO from CTD PMID:25119042
- Prl (prolactin): ISO from CTD PMID:12058109
- Ptma (prothymosin alpha): ISO from CTD PMID:10822126
- Rbmy (RNA binding motif protein, Y chromosome): EXP from CTD PMID:22073224
- Selenop (selenoprotein P): ISO from CTD PMID:18483336
- Slc19a1 (solute carrier family 19 (folate transporter), member 1): ISO from CTD PMID:16963246
- Suz12 (SUZ12 polycomb repressive complex 2 subunit): ISO from CTD PMID:25119042
- Tcn2 (transcobalamin 2): ISO from CTD PMID:17389618
- Trp53 (transformation related protein 53): ISO from CTD PMID:21946351
- Trp73 (transformation related protein 73): ISO PMID:29945573
- Trpm7 (transient receptor potential cation channel, subfamily M, member 7): ISO from CTD PMID:17823441
- Tshr (thyroid stimulating hormone receptor): ISO from CTD PMID:8413627
- Txnrd1 (thioredoxin reductase 1): ISO from CTD PMID:18483336
- Vhl (von Hippel-Lindau tumor suppressor): ISO from CTD PMID:16061637

Identifier: DOID:657
Synonyms: acinar cell adenoma; acinic cell adenoma; adenomas; basal cell adenoma; Basal Cell Adenomas; Monomorphic Adenoma
Parent terms: is a cell type benign neoplasm; is a Glandular and Epithelial Neoplasms
Child terms with annotated genes: colorectal adenoma (28); hepatocellular adenoma (18); villous adenoma (1); colon adenoma (9); cystadenoma (11042); renal adenoma (1); pituitary adenoma (24); pleomorphic adenoma (1); bile duct adenoma (1); lung adenoma (2); oxyphilic adenoma (5); adrenal adenoma (7); adenomatoid tumor (1); parathyroid adenoma (2); Islet Cell Adenoma (13); Adenomatous Polyps (42); Hyperparathyroidism 2 (1); Mesothelioma (372); Fibroadenoma (7); Pancreatic Adenoma (13)
